# decreased vestibular hair cell number

Organism: Mus musculus
Source: Mouse Genome Informatics, Mammalian Phenotype annotations of single-gene genotypes

decreased number of cells in the sensory epithelium of the maculae and cristae of the membranous labyrinth of the internal ear which are normally in synaptic contact with the vestibular nerve

Genes whose perturbation gives this phenotype (9):
- Ap1g1 (adaptor protein complex AP-1, gamma 1 subunit): Ap1g1<fgt>/Ap1g1<fgt> PMID:27090238
- Atf2 (activating transcription factor 2): Atf2<tm1Glm>/Atf2<tm1Glm> PMID:8538792
- Eya1 (EYA transcriptional coactivator and phosphatase 1): Eya1<bor>/Eya1<tm1Rilm> PMID:18678597; Eya1<bor>/Eya1<bor> PMID:18678597; Eya1<tm1Rilm>/Eya1<+> PMID:18678597
- Hmx2 (H6 homeobox 2): Hmx3/Hmx2<tm3Tlu>/Hmx3/Hmx2<tm3Tlu> PMID:15363417
- Hmx3 (H6 homeobox 3): Hmx3/Hmx2<tm3Tlu>/Hmx3/Hmx2<tm3Tlu> PMID:15363417
- Myo6 (myosin VI): Myo6<chl>/Myo6<chl> PMID:23485424
- Pou4f3 (POU domain, class 4, transcription factor 3): Pou4f3<tm1.1(HBEGF)Jsto>/Pou4f3<+> PMID:23100430
- Slc26a4 (solute carrier family 26, member 4): Slc26a4<tm1.1Dontu>/Slc26a4<tm1.1Dontu> PMID:21811566
- Srrm4 (serine/arginine repetitive matrix 4): Srrm4<bv>/Srrm4<bv> PMID:23055939

Further genes annotated to more specific terms (6):
Atoh1, Atp2b2, Kcnq1, Lama2, Sox2, Tmprss3

Identifier: MP:0004328
Synonyms: reduced vestibular hair cell number
Parent terms: is a decreased sensory neuron number; is a abnormal vestibular hair cell number
Child terms with annotated genes: absent vestibular hair cells (7)
